multiple sclerosis
Homo sapiens, Harmonizome dataset DISEASES Experimental Gene-Disease Association Evidence Scores

A demyelinating disease that involves damage to the fatty myelin sheaths around the axons of the brain and spinal cord resulting in demyelination and scarring. (Human Disease Ontology, DOID_2377)

Set type: disease
Association: gene-disease associations by integrating evidence from experimental studies
Measurement: genetic association by data aggregation from genome-wide association and other genetic association studies

Genes (209):
HLA-DRB1, NOTCH4, TNXB, AIF1, HLA-DQA2, HLA-DQA1, HLA-DOB, BAG6, HLA-B, HLA-C, POU5F1, MICB, MICA, EHMT2, GPR149, CFB, M6PR, TNFSF14, AHI1, IL22RA2, ZFP36L1, HLA-A, CD86, HLA-DMA, IL12B,
TNFRSF1A, BRD2, CYP24A1, ATF6B, MUC21, PSORS1C1, CDSN, METTL1, SP140, CBLB, GPR65, SEMA3A, SLC30A7, KIF1B, STAT3, KLHL29, IER3, EOMES, CD6, DHX16, MALT1, ZNF767P, DKKL1, MAPK1, PTPRK,
RNASEL, MYC, MERTK, CLECL1, TRMT9B, MPV17L2, SLC15A2, BATF, CIMAP1B, CTNNA3, PRRT1, DENND3, IL2RA, MLANA, EXTL2, BACH2, SOX17, RASSF9, PCDH7, RPS6KB1, CD58, ZBTB46, CXCR4, TBKBP1, PRRC2A,
PTGER4, CD40, MPHOSPH9, KCNMA1, MANBA, ST8SIA4, CLEC16A, RASGEF1A, PLXNA2, PLEK, DIPK1A, EPS15L1, HACE1, CXCR5, ARL11, C6orf15, TAGAP, PPA2, USP31, PSMB9, CDH5, RGS14, FAM110D, SAE1, MXD3,
DLEU1, TCF7, SUMF1, RMI2, AK5, MYNN, CRACD, RAD21L1, TMEM47, SYK, DSG1, TRIM31, ARHGEF10, SEMA5A, VAV2, PVR, SPRED2, GPC5, ZNF433, DDAH1, RAB38, LEKR1, ASAP1, MYB, HLA-G,
LINC01551, TAS1R2, IL7R, PDZRN4, MAMSTR, NDFIP1, RGS1, ACYP2, DNAJB11, MRGPRE, ZMIZ1, CNKSR1, KANK1, CUEDC1, RPL5, SLC25A36, RELN, TSPYL4, SPEF2, SH3GL2, PDE9A, PTGFR, KCNB2, TRIM2, UGT1A3,
BICD1, GRXCR1, C1GALT1, CLRN3, NLRP11, WDR7, CARMIL1, EGFL6, SLC24A3, AMY1A, PCSK5, TRIM26, TLL1, TRAF3, CTBP2, GIMAP5, TNFAIP3, BUD13, AXDND1, NUBPL, KLHL27, MET, YWHAG, JARID2, IL12A,
MRE11, IGF2R, ASB3, CPAMD8, RUFY2, NWD2, SCG5, NCKAP5, TNFSF4, EN1, FOXO3, COL27A1, ADGRG1, FHIT, POPDC1-AS1, MXI1, SVIL, KPNB1, AACS, SAMD12, POPDC3, ALDH18A1, VTI1A, POU2F3, ADRA1A,
ACP5, CALR3, SLC35E1, KCNIP1, MBOAT2, EDN2, FUT8, ADGRG6, RASSF2
